Organism: Sus scrofa
Source: Gene Ontology annotations
Aspect: biological process
Evidence codes: IBA biological aspect of ancestor; IEA electronic annotation; IPI physical interaction

Genes annotated directly (6):
- RAMP2 (receptor activity modifying protein 2): involved in, IEA
- ADM5 (adrenomedullin 5 (putative)): involved in, IBA
- CALCRL (calcitonin receptor like receptor): involved in, IPI with RAMP3 PMID:18434369; IPI with RAMP2 PMID:18434369; IEA
- ADM2 (adrenomedullin 2): involved in, IBA; IEA
- RAMP3 (receptor activity modifying protein 3): involved in, IPI with CALCRL PMID:18434369; IEA
- ADM (adrenomedullin): involved in, IBA; IEA

GO term: adrenomedullin receptor signaling pathway
The series of molecular signals initiated by an extracellular adrenomedullin combining with a dimeric adrenomedullin receptor on the surface of the target cell.
Identifier: GO:1990410
Synonyms: AM receptor signaling pathway
Parent terms: is a calcitonin family receptor signaling pathway
